endoplasmic reticulum membrane (GO:0005789)
Rattus norvegicus, miEAA, GO Annotations indirect mature

microRNAs (23):
rno-let-7d-5p, rno-let-7a-5p, rno-miR-24-3p, rno-miR-29c-3p, rno-miR-378a-5p, rno-miR-19b-3p, rno-miR-103-3p, rno-miR-34a-5p, rno-miR-15b-5p, rno-miR-139-5p, rno-miR-132-3p, rno-miR-378a-3p, rno-let-7e-5p, rno-miR-212-3p, rno-miR-322-5p, rno-miR-29b-1-5p, rno-miR-494-3p, rno-miR-29a-3p, rno-miR-16-5p, rno-miR-17-5p, rno-miR-107-3p, rno-miR-29b-3p, rno-miR-1-3p
